# positive regulation of miRNA processing

Organism: Mus musculus
Source: Gene Ontology annotations
Aspect: biological process
Evidence codes: ISO sequence orthology

Any process that activates or increases the frequency, rate or extent of microRNA processing.

Genes annotated directly (1):
- Ripk1 (receptor (TNFRSF)-interacting serine-threonine kinase 1): acts upstream of, ISO

Further genes annotated to more specific terms (4):
- Trub1 (TruB pseudouridine (psi) synthase family member 1)
- Tgfb1 (transforming growth factor, beta 1)
- Dgcr8 (DGCR8, microprocessor complex subunit)
- Bmp4 (bone morphogenetic protein 4)

Identifier: GO:1903800
Synonyms: positive regulation of gene silencing by miRNA, production of miRNAs; positive regulation of microRNA-mediated gene silencing, production of microRNAs; positive regulation of miRNA-mediated gene silencing, production of miRNAs; positive regulation of production of microRNAs involved in gene silencing by microRNA
Parent terms: is a positive regulation of gene expression; is a regulation of miRNA processing; is a positive regulation of miRNA-mediated gene silencing
Regulates: positively regulates miRNA processing
Child terms with annotated genes: positive regulation of pre-miRNA processing (2); positive regulation of primary miRNA processing (2)
